GO term: titin-telethonin complex
Species: Homo sapiens
Database: Gene Ontology annotations
Description: A protein complex formed between the N-terminus of the giant sarcomeric filament protein titin and the Z-disk ligand, telethonin. The complex is part of the Z-disk of the skeletal and cardiac sarcomere. Telethonin binding to titin might be essential for the initial assembly, stabilization and functional integrity of the titin filament, and hence important for muscle contraction relaxation in mature myofibrils.
Identifier: GO:1990733
Parent terms: is a protein-containing complex; part of Z disc
Aspect: cellular component
Evidence codes: IPI physical interaction

Genes annotated directly (2):
- TCAP (titin-cap): part of, IPI PMID:16407954
- TTN (titin): part of, IPI PMID:16407954
